Organism: Homo sapiens
Source: ChEA3, GTEx co-expression library
Content: the 300 genes whose expression follows the factor's most closely across GTEx samples

Co-expressed genes (300):
BOC ATP2B4 EVC2 MMP14 ROR2 ADGRA2 SEMA3C LRRN4CL SMAD5 ABL1 RYK COL6A1 MYOF TMEM43 TULP3 OLFML3 SMARCE1 EGFR MED13L TNRC18 GPNMB PIEZO1 CRTAP TRIP6 LRIG3
FKBP9 COL6A2 ISLR BNC2 SNTB2 MAP4K5 DVL3 TSHZ3 LDB1 TEAD3 TGFBR3 CDON GAS1 PARVA ADAM33 ZFP36L1 ANKFY1 CTSK PTGS1 FOXP2 NFATC4 TMEM200B SH3PXD2B LAMC1 PTGFRN
LMNA LAMA4 NOTCH2 SSC5D DDR2 GLI2 EHD2 RPL10A VPS13B OLFML2A GAS1RR PBX1 CORO1C MXRA8 AHNAK2 RBMS1 DENND4C RNF217 MRGPRF EVC SNX33 NID1 CAVIN1 TTC28 COL5A1
PRICKLE2 LSM14A HAGH GNG12 PARD3B RAB34 CTTNBP2NL SH3D19 HGSNAT YAP1 CTDSP2 PTPN14 CNOT12 SCAF8 NRP2 AFAP1 OSBPL5 ATXN3 KCTD15 FZD6 MIDEAS PCDH18 PITPNM1 LZTS2 ADAMTS5
COL16A1 TCF12 PIAS3 FER DTWD1 PDLIM4 PBRM1 DVL2 DZIP1L STON1 SIN3A EMILIN1 KANK2 ZZZ3 SEPTIN10 COL5A2 AMOTL2 TMTC3 ANGPTL2 TSPAN4 WWTR1 CMC2 TAF1 DCHS1 FZD7
ZFP36L2 ACVR1 ZNF343 PDGFRA ATP5IF1 SNX21 FSTL1 TGFB1I1 PTK7 FRMD6 BTF3 HDAC7 ACVR2A IRS1 PML FOXRED1 KDSR CLMP PGRMC2 GJC1 IL17RD FGD6 PDGFRB FAT4 NDUFA2
ATL2 EXT2 RCHY1 BMPR1A CYBRD1 AXL MARVELD1 PARD3 EFS DOCK1 LEPROT RNH1 MAML2 RPL23 DCAF11 PUM1 TANC1 ATF7 SYDE1 ATP6V0B VANGL1 KITLG KIF7 UNC45A RPL22
ARID1B UBE2Q2P1 REV3L RPL7 MYLK CHD9 XYLT1 JCAD PDZRN3 GNB4 PTPN13 PXDN GFRA1 KIRREL1 HOXA9 CHST14 MFAP2 TCF7L1 XG TWIST1 CD276 TWIST2 RAI2 RAB23 ZNF662
ARNT PROKR1 BCL9L VAT1 HOXD4 LATS1 ZEB1 KLF8 ANTXR2 SP3 POGLUT3 NFAT5 MMP2 SVEP1 RIN2 FBXL7 ZNF665 CD109 SLIT3 CREBBP MAMDC2 RPL27 DNM3OS C6orf136 TEAD1
TRAF3IP2 MPC2 SEMA3A HOXD9 CAV1 SBF2 HOXD3 EIF3F XPC CD99 SS18 TRIOBP TMEM109 LAMC1-AS1 KIAA0319L NIPBL HAND2-AS1 ROBO1 GPR161 APOO TRIM4 TUSC2 NOP53 PCDHGB7 CYP27C1
PAM16 F2RL2 NRL TBC1D2B DENND2B PLEKHB2 BTC EEF2K ZC3HAV1L MID1 DPT EFEMP2 DCN MICU2 HOXD10 SLC38A2 CHRDL1 STAG1 SNX9 TRPS1 PARD6G DYNC2H1 FERMT2 OLFML1 SNAI2
THOC2 CDKL1 APCDD1 SMAD2 HNRNPA0 CD81 RAB4B TXNL4A DNAJC13 FAM114A1 CINP ACOT13 KCTD10 CCBE1 CSNK1A1 C1S BNC2-AS1 FAM78A RPL12 DLG5 ZMIZ1 EML1 TSHZ2 RBM43 MYL6

Transcription factor: GLI3 (GLI family zinc finger 3)
